Pseudohypoparathyroidism
Homo sapiens, Enrichr library DisGeNET

Set type: genes associated with a disease
Resource: https://www.disgenet.org

Genes (24):
- APRT (adenine phosphoribosyltransferase)
- ASAH1 (N-acylsphingosine amidohydrolase 1)
- BRD2 (bromodomain containing 2)
- CALCA (calcitonin related polypeptide alpha)
- CDKN1C (cyclin dependent kinase inhibitor 1C)
- GH1 (growth hormone 1)
- GHRH (growth hormone releasing hormone)
- GNAS (GNAS complex locus)
- GNAS-AS1 (GNAS antisense RNA 1)
- GTPBP4 (GTP binding protein 4)
- H19 (H19 imprinted maternally expressed transcript)
- HCAR3 (hydroxycarboxylic acid receptor 3)
- MC4R (melanocortin 4 receptor)
- PDE4D (phosphodiesterase 4D)
- PHPT1 (phosphohistidine phosphatase 1)
- PRKAR1A (protein kinase cAMP-dependent type I regulatory subunit alpha)
- PRMT7 (protein arginine methyltransferase 7)
- PTH (parathyroid hormone)
- PTHLH (parathyroid hormone like hormone)
- SNU13 (small nuclear ribonucleoprotein 13)
- SOX3 (SRY-box transcription factor 3)
- STX16 (syntaxin 16)
- TFPI (tissue factor pathway inhibitor)
- TRH (thyrotropin releasing hormone)
